NAC053 (AT3G10500)
Arabidopsis thaliana, AGRIS AtRegNet

Confirmed direct targets, PMID 25533953 (1):
IRX6
